PMC3201689__F1
Homo sapiens, Harmonizome dataset PFOCR Pathway Figure Associations 2023

Diagram illustrating the DNA base excision repair (BER) pathway (Pathway Figure Optical Character Recognition, )

Study: PMC3201689
Link: https://pfocr.wikipathways.org/figures/PMC3201689__F1.html
Set type: pathway

Genes (7):
POLB APEX1 XRCC1 FEN1 LIG3 LIG1 AGT
